Organism: Homo sapiens
Source: Enrichr library PFOCR Pathways 2023
Set type: genes read from a pathway figure of a published paper
Resource: https://pfocr.wikipathways.org/

Genes (15):
C2, CAD, CD36, CXCL10, CXCL9, GATA3, HIF1A, IL13, IL4, JAK1, JAK3, MFF, MYD88, STAT6, TLR2

Gene list: PMC7554303 F3
Study: PMC7554303
